RNA methyltransferase activity (GO:0008173)
Caenorhabditis elegans, WormEnrichr library GO Molecular Function GeneRIF

Set type: genes linked to the term through PubMed papers that mention both

Genes (15):
- pcm-1 (Protein-L-isoaspartate O-methyltransferase)
- dpy-21 (Lysine-specific demethylase 9)
- set-1 (Histone-lysine N-methyltransferase set-1;SET domain-containing protein)
- hen-1 (HEsitatioN behavior)
- prmt-5 (Protein arginine N-methyltransferase 5)
- prmt-7 (Protein arginine N-methyltransferase 7)
- daf-16 (Forkhead box protein O)
- morc-1 (ATPase morc-1)
- pgl-1 (Guanyl-specific ribonuclease pgl-1)
- pmt-1 (Phosphoethanolamine N-methyltransferase 1)
- prmt-9 (PRotein arginine MethylTransferase)
- sepa-1 (Protein sepa-1)
- pgl-3 (Guanyl-specific ribonuclease pgl-3)
- hpl-1 (Chromobox protein homolog hpl-1)
- set-2 (Histone-lysine N-methyltransferase set-2)
